# positive regulation of smooth muscle contraction (GO:0045987)

Organism: Rattus norvegicus
Source: miEAA, GO Annotations indirect mature

microRNAs (4):
rno-miR-133a-5p rno-miR-141-3p rno-miR-145-5p rno-miR-9a-5p
